Organism: Homo sapiens
Source: miEAA, GO Annotations indirect mature

microRNAs (82):
hsa-miR-124-3p, hsa-let-7b-5p, hsa-miR-142-3p, hsa-miR-3925-3p, hsa-miR-1281, hsa-let-7a-5p, hsa-miR-8485, hsa-miR-329-3p, hsa-miR-6734-3p, hsa-miR-1228-3p, hsa-miR-1976, hsa-miR-642b-3p, hsa-miR-98-5p, hsa-miR-1343-3p, hsa-miR-5787, hsa-miR-4776-3p, hsa-miR-335-5p, hsa-miR-4519, hsa-miR-186-5p, hsa-miR-452-5p, hsa-miR-29a-3p, hsa-miR-627-3p, hsa-miR-128-2-5p, hsa-miR-4722-3p, hsa-miR-6762-5p,
hsa-miR-4279, hsa-miR-3938, hsa-miR-4676-3p, hsa-miR-3160-5p, hsa-miR-3682-5p, hsa-miR-338-3p, hsa-miR-148b-3p, hsa-miR-1267, hsa-miR-320a-3p, hsa-miR-939-3p, hsa-miR-6783-3p, hsa-miR-92b-3p, hsa-miR-4659a-5p, hsa-miR-3124-3p, hsa-miR-769-5p, hsa-miR-2355-5p, hsa-miR-4659b-5p, hsa-miR-6791-3p, hsa-miR-23a-5p, hsa-miR-32-5p, hsa-miR-6845-5p, hsa-miR-660-3p, hsa-miR-4757-5p, hsa-miR-362-3p, hsa-miR-92a-3p,
hsa-miR-29c-3p, hsa-miR-6727-3p, hsa-miR-8063, hsa-miR-377-3p, hsa-miR-514a-3p, hsa-miR-615-3p, hsa-miR-6744-3p, hsa-miR-642a-3p, hsa-miR-4530, hsa-miR-3667-3p, hsa-miR-106b-5p, hsa-miR-514b-3p, hsa-miR-6829-3p, hsa-miR-26b-5p, hsa-miR-193b-3p, hsa-miR-27a-3p, hsa-miR-5590-5p, hsa-miR-2276-3p, hsa-miR-3692-3p, hsa-miR-6852-5p, hsa-miR-6868-3p, hsa-miR-6742-3p, hsa-miR-4731-5p, hsa-miR-6747-3p, hsa-miR-1227-5p,
hsa-miR-23b-5p, hsa-miR-766-3p, hsa-miR-892c-3p, hsa-miR-4505, hsa-miR-128-1-5p, hsa-miR-4485-5p, hsa-miR-29b-3p

microRNA set: isoprenoid biosynthetic process (GO:0008299)
